Factor: nej (M9PH39)
Organism: Drosophila melanogaster
Source: GTRD 18.06 (part 2 of 2)
Method: at least one ChIP-seq meta-cluster of the factor in the promoter, -1000 to +100 bp from the transcription start site

Bound genes, continued:
hpo, hppy, hpRNA:CR18854, HPS4, Hr3, Hr38, Hr39, Hr4, Hr51, Hr78, Hr96, Hrb87F, Hrd3, hrg, hrm, Hrs, hry, Hs2st, Hs3st-B, Hs6st, Hsc70-3, Hsc70-4, Hsc70-5, Hsepi, Hsp110,
Hsp22, Hsp23, Hsp26, Hsp27, Hsp68, Hsp70Aa, Hsp70Ab, Hsp70Ba, Hsp83, HSPC300, hth, htk, htl, HtrA2, hts, htt, Hus1-like, HUWE1, hwt, Hyccin, hyx, icln, Ide, Idgf1, Idgf3,
Idgf4, Idgf6, Idh, Idh3b, Ids, if, ifc, IFT52, IKKepsilon, IleRS, Ilk, Ilp8, imd, Imp, ImpL2, inaE, inaF-D, inc, Incenp, ind, indra, Indy, Ing3, Ino80, Inos,
InR, insb, insc, insv, IntS1, IntS12, IntS3, IntS6, IntS8, inv, Invadolysin, Inx2, Inx3, Ip259, IP3K1, IP3K2, Ip6k, IPIP, Ipk1, Ipk2, Ipo9, Ipp, Ir60b, Irbp, Irc,
Ire1, Irk1, Iru, IscU, Iswi, ItgaPS5, ITP, Itpr, jagn, jar, Jarid2, Jasper, jbug, jdp, jeb, Jhbp3, Jheh1, Jheh2, JhI-21, JhI-26, jigr1, JIL-1, jim, jing, JMJD4,
Jon65Ai, jp, Jra, JTBR, jub, jumu, Jupiter, jvl, Kank, Kap-alpha1, Kap3, Karybeta3, kay, Kcmf1, Kdm2, Kdm3, Kdm4B, Kdm5, kdn, Kdsr, Keap1, kek1, kek2, kek5, kek6,
kel, ken, kermit, Khc, Khc-73, kibra, kirre, kis, kkv, klar, Klc, klg, Klp10A, Klp31E, Klp98A, klu, Kmn2, kmr, kn, kni, knon, koi, kon, KP78a, KP78b,
Kpc1, Kpc2, Kr, Kr-h1, Kr-h2, kra, Krn, krz, kst, ktub, Ku80, kug, kuk, Kul, kuz, kz, l(1)10Bb, l(1)G0289, l(1)G0320, l(1)G0469, l(1)sc, l(2)03659, l(2)05714, l(2)34Fd, l(2)37Bb,
l(2)dtl, l(2)k09022, l(2)k10201, l(3)05822, l(3)72Dn, l(3)72Dp, l(3)73Ah, l(3)87Df, l(3)L1231, l(3)mbn, l(3)neo38, l(3)psg2, L2HGDH, lab, Lac, Lam, lama, LamC, Lamtor2, LanA, LanB1, LanB2, Lapsyn, Lar, lark,
larp, Lasp, lawc, lbe, lbk, lbl, lbm, LBR, Ldh, lds, Ldsdh1, lectin-22C, lectin-24A, lectin-24Db, Lerp, Letm1, LeuRS-m, Lfg, lgs, Lhr, lig, lili, lilli, Lim1, Lim3,
Lime, lin, lin-28, lin-52, link, Liprin-alpha, Liprin-beta, Liprin-gamma, Lipt1, Lipt2, Lis-1, Lk6, Lkb1, LManI, LManII, lmd, Lmpt, lms, Lmx1a, lncRNA:bxd, lncRNA:CR13130, lncRNA:CR30055, lncRNA:CR31044, lncRNA:CR31386, lncRNA:CR31840,
lncRNA:CR32027, lncRNA:CR32111, lncRNA:CR32218, lncRNA:CR32582, lncRNA:CR33942, lncRNA:CR33963, lncRNA:CR33987, lncRNA:CR34044, lncRNA:CR34052, lncRNA:CR42549, lncRNA:CR42646, lncRNA:CR42651, lncRNA:CR42719, lncRNA:CR42721, lncRNA:CR42794, lncRNA:CR42850, lncRNA:CR42861, lncRNA:CR42862, lncRNA:CR43130, lncRNA:CR43144, lncRNA:CR43242, lncRNA:CR43250, lncRNA:CR43256, lncRNA:CR43280, lncRNA:CR43287,
lncRNA:CR43314, lncRNA:CR43411, lncRNA:CR43431, lncRNA:CR43457, lncRNA:CR43459, lncRNA:CR43492, lncRNA:CR43498, lncRNA:CR43626, lncRNA:CR43641, lncRNA:CR43642, lncRNA:CR43644, lncRNA:CR43650, lncRNA:CR43651, lncRNA:CR43654, lncRNA:CR43686, lncRNA:CR43706, lncRNA:CR43719, lncRNA:CR43724, lncRNA:CR43765, lncRNA:CR43801, lncRNA:CR43808, lncRNA:CR43837, lncRNA:CR43855, lncRNA:CR43857, lncRNA:CR43859,
lncRNA:CR43878, lncRNA:CR43887, lncRNA:CR43899, lncRNA:CR43900, lncRNA:CR43907, lncRNA:CR43928, lncRNA:CR43929, lncRNA:CR43945, lncRNA:CR43950, lncRNA:CR43951, lncRNA:CR44016, lncRNA:CR44032, lncRNA:CR44034, lncRNA:CR44060, lncRNA:CR44068, lncRNA:CR44092, lncRNA:CR44103, lncRNA:CR44127, lncRNA:CR44149, lncRNA:CR44161, lncRNA:CR44206, lncRNA:CR44209, lncRNA:CR44218, lncRNA:CR44230, lncRNA:CR44276,
lncRNA:CR44299, lncRNA:CR44317, lncRNA:CR44318, lncRNA:CR44331, lncRNA:CR44334, lncRNA:CR44339, lncRNA:CR44366, lncRNA:CR44392, lncRNA:CR44440, lncRNA:CR44441, lncRNA:CR44489, lncRNA:CR44498, lncRNA:CR44499, lncRNA:CR44504, lncRNA:CR44517, lncRNA:CR44518, lncRNA:CR44522, lncRNA:CR44526, lncRNA:CR44531, lncRNA:CR44539, lncRNA:CR44545, lncRNA:CR44556, lncRNA:CR44568, lncRNA:CR44583, lncRNA:CR44589,
lncRNA:CR44593, lncRNA:CR44594, lncRNA:CR44619, lncRNA:CR44621, lncRNA:CR44632, lncRNA:CR44661, lncRNA:CR44667, lncRNA:CR44697, lncRNA:CR44713, lncRNA:CR44714, lncRNA:CR44715, lncRNA:CR44717, lncRNA:CR44719, lncRNA:CR44723, lncRNA:CR44725, lncRNA:CR44727, lncRNA:CR44732, lncRNA:CR44733, lncRNA:CR44740, lncRNA:CR44742, lncRNA:CR44743, lncRNA:CR44748, lncRNA:CR44749, lncRNA:CR44754, lncRNA:CR44759,
lncRNA:CR44760, lncRNA:CR44762, lncRNA:CR44763, lncRNA:CR44764, lncRNA:CR44769, lncRNA:CR44773, lncRNA:CR44784, lncRNA:CR44809, lncRNA:CR44810, lncRNA:CR44814, lncRNA:CR44828, lncRNA:CR44831, lncRNA:CR44842, lncRNA:CR44867, lncRNA:CR44868, lncRNA:CR44885, lncRNA:CR44886, lncRNA:CR44888, lncRNA:CR44895, lncRNA:CR44904, lncRNA:CR44905, lncRNA:CR44917, lncRNA:CR44918, lncRNA:CR44919, lncRNA:CR44933,
lncRNA:CR44938, lncRNA:CR44945, lncRNA:CR44965, lncRNA:CR44966, lncRNA:CR44974, lncRNA:CR44978, lncRNA:CR44985, lncRNA:CR44994, lncRNA:CR44997, lncRNA:CR44999, lncRNA:CR45018, lncRNA:CR45040, lncRNA:CR45054, lncRNA:CR45112, lncRNA:CR45115, lncRNA:CR45138, lncRNA:CR45147, lncRNA:CR45153, lncRNA:CR45168, lncRNA:CR45181, lncRNA:CR45183, lncRNA:CR45196, lncRNA:CR45217, lncRNA:CR45221, lncRNA:CR45223,
lncRNA:CR45237, lncRNA:CR45258, lncRNA:CR45265, lncRNA:CR45266, lncRNA:CR45267, lncRNA:CR45277, lncRNA:CR45280, lncRNA:CR45293, lncRNA:CR45297, lncRNA:CR45303, lncRNA:CR45311, lncRNA:CR45352, lncRNA:CR45354, lncRNA:CR45355, lncRNA:CR45361, lncRNA:CR45363, lncRNA:CR45400, lncRNA:CR45433, lncRNA:CR45472, lncRNA:CR45474, lncRNA:CR45517, lncRNA:CR45530, lncRNA:CR45531, lncRNA:CR45540, lncRNA:CR45552,
lncRNA:CR45557, lncRNA:CR45559, lncRNA:CR45564, lncRNA:CR45566, lncRNA:CR45582, lncRNA:CR45588, lncRNA:CR45593, lncRNA:CR45595, lncRNA:CR45602, lncRNA:CR45609, lncRNA:CR45610, lncRNA:CR45618, lncRNA:CR45624, lncRNA:CR45632, lncRNA:CR45638, lncRNA:CR45639, lncRNA:CR45640, lncRNA:CR45650, lncRNA:CR45658, lncRNA:CR45659, lncRNA:CR45660, lncRNA:CR45668, lncRNA:CR45670, lncRNA:CR45673, lncRNA:CR45681,
lncRNA:CR45693, lncRNA:CR45724, lncRNA:CR45725, lncRNA:CR45737, lncRNA:CR45756, lncRNA:CR45793, lncRNA:CR45805, lncRNA:CR45808, lncRNA:CR45811, lncRNA:CR45887, lncRNA:CR45900, lncRNA:CR45906, lncRNA:CR45910, lncRNA:CR45911, lncRNA:CR45915, lncRNA:CR45916, lncRNA:CR45919, lncRNA:CR45920, lncRNA:CR45939, lncRNA:CR45959, lncRNA:CR45962, lncRNA:CR45973, lncRNA:CR45997, lncRNA:CR46000, lncRNA:CR46003,
lncRNA:CR46004, lncRNA:CR46006, lncRNA:CR46009, lncRNA:CR46015, lncRNA:CR46056, lncRNA:CR46075, lncRNA:CR46085, lncRNA:CR46090, lncRNA:CR46094, lncRNA:CR46098, lncRNA:CR46113, lncRNA:CR46229, lncRNA:CR46243, lncRNA:CR46249, lncRNA:CR46257, lncRNA:CR46258, lncRNA:CR46267, lncRNA:CR46268, lncRNA:CR46322, lncRNA:CR46336, lncRNA:Hsromega, lncRNA:iab4, lncRNA:iab8, lncRNA:Irar, lncRNA:marge,
lncRNA:roX1, lncRNA:roX2, lncRNA:TS2, Lnpk, loaf, lobo, loco, lola, lov, LPCAT, Lpin, LpR2, Lrch, LRP1, Lrp4, LRR, Lrr47, Lrt, Lsd-1, Lsd-2, LSm7, ltl, Ltn1, LTV1, lute,
lva, LysRS, LysX, lz, M6, mab-21, Mabi, mad2, maf-S, Maf1, Magi, mago, magu, mahj, mam, mamo, MAN1, Map205, Map60, Mapmodulin, Marf, Marf1, mars, mask, Mat1,
mats, Mau2, mbc, MBD-R2, mbf1, mbl, Mbs, mbt, Mcad, Mccc1, Mccc2, Mcm10, Mcm2, Mcm5, Mcm6, Mco1, MCPH1, Mcr, Mct1, MCU, Mdr49, me31B, Mec2, Med, MED1,
MED10, MED15, MED19, MED20, MED21, MED23, MED25, MED27, MED30, MED4, MED9, Mef2, mEFTs, mei-38, mei-P22, mei-P26, mei-S332, mei-W68, meigo, Mekk1, melt, Meltrin, Membrin, Men, Men-b,
MEP-1, Mes2, mesh, MESK2, meso18E, MESR3, MESR4, MESR6, metro, Mettl3, Mettl4, mew, mfas, Mfe2, mfrn, MFS10, MFS14, MFS16, MFS17, MFS3, Mgat2, Mgat4a, mge, mgl, mGluR,
mgr, Mgstl, Mgtor, Mhc, Mhcl, Mi-2, mib1, mib2, Mic26-27, Mical, MICAL-like, mid, Mid1, milt, mim, mino, mio, mip120, miple2, Mipp1, mir-1000, mir-13a, mir-13b-1, mir-14, mir-2493,
mir-2496, mir-275, mir-279, mir-282, mir-286, mir-2c, mir-3, mir-303, mir-305, mir-308, mir-309, mir-34, mir-3643, mir-3645, mir-4, mir-4946, mir-4949, mir-4955, mir-4962, mir-4968, mir-4978, mir-4980, mir-4981, mir-4985, mir-5,
mir-6-1, mir-8, mir-9370, mir-9374, mir-9377, mir-966, mir-982, mir-986, mir-995, mir-iab-4, mira, mirr, Mitofilin, mkg-p, Mkk4, Mkp3, Mkrn1, Mlc-c, mld, mlt, Mmp1, Mmp2, mms4, mnb, Mnn1,
Mnr, Mnt, Mo25, Mob2, Mob4, Moca-cyp, Mocs1, Mocs2A, Mocs2B, mod, mod(mdg4), Moe, mol, Mondo, moody, mop, mor, Mos, Mov10, MP1, Mpc1, Mpcp2, Mpp6, Mppe, Mps1,
mRF1, MrgBP, Mrgn1, mri, mrj, Mrm2, mrn, MRP, Mrp4, Mrp5, mRpL1, mRpL10, mRpL11, mRpL12, mRpL13, mRpL2, mRpL22, mRpL23, mRpL30, mRpL32, mRpL34, mRpL35, mRpL37, mRpL4, mRpL40,
mRpL42, mRpL43, mRpL46, mRpL47, mRpL50, mRpL52, mRpL53, mRpL54, mRpL55, mRpL9, mRpS10, mRpS11, mRpS16, mRpS17, mRpS18C, mRpS21, mRpS24, mRpS25, mRpS26, mRpS30, mRpS33, mRpS6, mrt, ms(3)K81, msi,
msk, msl-1, msl-3, msn, Msp300, mspo, msps, MsrA, Mst36Fa, Mst85C, Mt2, mt:ATPase6, mt:ATPase8, mt:lrRNA, mt:ND1, mt:ND4L, mt:ori, mt:tRNA:Asp-GTC, mt:tRNA:Cys-GCA, mt:tRNA:Leu-TAG, mt:tRNA:Lys-CTT, mt:tRNA:Pro-TGG, mt:tRNA:Ser-TGA, mt:tRNA:Tyr-GTA, MTA1-like,
Mtap, mtd, mTerf3, MTF-1, mtgo, mthl1, mthl14, mthl15, mthl3, mthl5, Mtl, mtm, MtnA, Mtpalpha, mtsh, mtSSB, mTTF, mub, muc, mud, Mul1, Mur2B, mura, mus101, mus201,
mus301, Mvd, Mvk, Mvl, mxt, Myb, Mybbp1A, Myc, Myd88, myo, Myo10A, Myo31DF, Myo61F, MYPT-75D, mys, N, Naa30A, Naa40, Naa60, Naam, nab, Nacalpha, NaCP60E, Nadk1a, Nadk1b,
Nadk2, Nadsyn, Nagk, Nak, nanos, NANS, NaPi-III, Naprt, Nasp, NAT1, nau, Naus, Naxe, nbs, Nca, ncd, nclb, Ncoa6, Nct, ND-15, ND-18, ND-20, ND-39, ND-49, ND-51,
ND-ACP, ND-AGGG, ND-B12, ND-B14.5A, ND-B14.7, ND-B17, ND-B18, ND-B8, ND-MLRQ, Ndae1, Ndc80, Ndf, Ndfip, NdufA3, neb, Neb-cGP, nebu, Nedd4, Nedd8, nej, Nelf-A, Nelf-E, Nemp, nemy, Neos,
Nepl4, Nepl7, nerfin-1, nerfin-2, nero, net, NetA, NetB, Neu2, neur, Nf-YA, Nf-YB, Nf-YC, Nf1, NFAT, Nhe2, Nhe3, NHP2, NijA, NimC4, Nin, Nipped-A, Nipped-B, Nipsnap, NitFhit,
NK7.1, NKAIN, nkd, NLaz, Nle, Nlp, Nmda1, Nmdmc, nmdyn-D6, Nmnat, nmo, Nnf1a, Nnk, noc, nocte, nod, noi, nolo, nom, Non1, Nop10, Nop17l, nop5, Nop56, Nop60B,
Nopp140, nord, Nost, Not1, Not11, Not3, Notum, Npc1a, Nph, Npl4, Nrg, nrm, Nrt, nrv1, nrv2, nrv3, Nrx-IV, Ns1, Ns2, NSD, Nsf2, nsl1, nSMase, Nt5a, Nt5b,
Ntan1, Ntf-2, Ntf-2r, Ntmt, NTPase, NtR, Nuak, nub, Nubpl, NUCB1, nudC, nudE, nuf, Nuf2, nullo, numb, Nup133, Nup153, Nup154, Nup205, Nup214, Nup358, Nup37, Nup43, Nup44A,
Nup50, Nup54, Nup58, Nup62, Nup75, Nup93-1, Nup98-96, nvy, nw, nwk, nxf2, Nxt1, oaf, Oat, Oatp74D, Obp51a, obst-B, oc, Ocho, ocm, Ocrl, Octalpha2R, Oda, odd, Odj,
Oga, Ogdh, ogre, olf186-M, olf413, Oli, omd, ome, onecut, opa, Optix, Or67b, Or88a, Or9a, Orai, orb2, Orc4, Orc5, Orct, Orct2, org-1, orion, ORMDL, Orp8, Osbp,
Oscillin, Oseg1, Oseg2, Oseg6, osi, osp, OstDelta, otk, otk2, OtopLa, OtopLc, otp, out, ova, ovo, ox, OXA1L, oys, p120ctn, p130CAS, p23, p24-1, p38b, p47, p53,
P5cr, P5cr-2, pAbp, pad, Paf-AHalpha, Paics, Paip1, Pak, Pak3, Pal1, pall, pan, PAN2, PAN3, PAPLA1, Papst2, par-1, Parg, Paris, park, Parp1, pasi2, Pask, Pat1, path,
Patr-1, Patronin, pav, Pax, pb, pbl, Pc, PCB, Pcif1, pcm, PCNA, pcs, Pcyt1, PDCD-5, Pdcd4, Pde11, Pde6, Pde8, Pde9, pdgy, Pdhb, Pdk, Pdk1, pdm2, pdm3,
Pdp1, Pdrg1, pds5, Pdss2, PDZ-GEF, peb, Pect, Pef, peg, PEK, pelo, Pep, Pepck1, per, pes, Pex1, Pex10, Pex11ab, Pex13, Pex19, Pez, Pfas, Pfdn1, Pfdn5, Pfdn6,
Pfk, Pfrx, Pgant1, Pgant5, Pgant6, Pgant9, PGAP1, PGAP3, Pgd, Pgi, Pgk, Pglym78, PGRP-LA, PGRP-LE, ph-d, ph-p, PH4alphaEFB, Phae1, Phb2, PheRS-m, Phf5a, Phf7, PhKgamma, Phm, phol,
Phs, phtf, phu, Phyhd1, phyl, PI31, Pi3K21B, Pi3K68D, Pi4KIIalpha, Pi4KIIIalpha, pic, pico, pie, Piezo, Pif1A, Pif1B, PIG-B, PIG-H, PIG-K, PIG-N, PIG-Q, PIG-T, PIG-U, pigeon, pigs,
Pino, pio, pirk, Pisd, pit, Pits, Pitslre, pk, Pka-C1, Pka-R1, Pka-R2, pkaap, Pkc98E, Plc21C, Pldn, PlexA, PlexB, pll, Plod, Plp, plu, plx, PMCA, Pmm2, PNKP,
pnr, pns, pnt, pnut, Poc1, pod1, poe, Pof, PolA1, PolA2, PolD1, POLDIP2, PolE1, PolE2, PolI, polo, Polr1A, Polr1E, Polr1F, Polr1H, Polr2E, Polr2F, Polr2I, Polr2J, Polr3A,
polybromo, PolZ2, Pomp, Pop1, Pop2, Pop4, porin, POSH, Poxm, Poxn, Pp1-87B, Pp1alpha-96A, Ppa, Ppat-Dpck, Ppcdc, ppk29, ppk5, Ppn, PPP4R2r, pps, Ppt2, PpV, pr, prage, prd,
prd1, pre-mod(mdg4)-AA, pre-mod(mdg4)-N, pre-mod(mdg4)-O, prel, Prestin, prg, PRL-1, prod, promL, pros, Prosalpha2, Prosalpha3, Prosalpha5, Prosalpha6, Prosalpha7, Prosap, Prosbeta1, Prosbeta3, Prosbeta5, Prosbeta6, Prosbeta7, Prp16, Prp19, Prp3,
Prp38, Prp4k, Prp5, Prp8, Prps, prtp, Prx2, Prx3, Prx4, Prx6a, Prx6b, Prx6c, ps, Psa, Psc, Psf3, PsGEF, psh, Psi, psq, pst, ptc, pths, Ptip, PTP-ER,
Ptp10D, Ptp36E, Ptp52F, Ptp99A, Ptpmeg2, PTPMT1, Ptr, Ptx1, Pu, puc, pum, Pur-alpha, put, Pvf1, Pvf2, Pvf3, Pvr, PVRAP, px, pxb, PXo, pyd, pyd3, pygo, Pym,
pyr, Pyroxd1, pzg, QIL1, qkr54B, qless, qsm, qtc, r, r-l, Rab1, Rab11, Rab14, Rab2, Rab23, Rab26, Rab27, Rab30, Rab32, Rab40, Rab5, Rab6, Rab7, Rab8, Rabex-5,
RabGGTa, RabGGTb, RabX6, Rac1, Rac2, Rad23, Rad60, Raf, RAF2, RagC-D, Rala, Ran, Ranbp16, Ranbp21, RanBP3, RanGAP, Rap1, Rap2l, RapGAP1, ras, Ras64B, Ras85D, RasGAP1, raskol, Rat1,
rau, raw, Rb97D, Rbbp5, Rbf, Rbfox1, Rbp1, Rbp9, Rbsn-5, Rca1, Rcc1, Rcd2, Rcd4, rdgA, rdgB, rdgBbeta, rdgC, rdog, rdx, reb, Reck, RecQ4, RecQ5, ReepA, ReepB,
ref(2)P, Ref1, Ref2, REG, Reg-5, Regnase-1, regucalcin, Rel, Remo, Rep, repo, REPTOR, retn, Rev1, RfC38, RfC4, RFeSP, Rfx, rg, Rgk1, Rgl, rgn, rgr, Rh5, Rhau,
rhea, Rheb, rho, rho-7, Rho1, RhoBTB, RhoGAP100F, RhoGAP18B, RhoGAP19D, RhoGAP54D, RhoGAP71E, RhoGAP93B, RhoGAPp190, RhoGDI, RhoGEF3, RhoL, RhoU, rib, Ric, RIC-3, ric8a, rictor, Rif1, rig, Rilpl,
Rim2, rin, RIOK2, Ripalpha, Rlb1, Rlip, Rm62, rn, RN-tre, RNASEK, RNaseMRP:RNA, RNaseZ, Rnb, Rnf11, Rnf146, Rnp4F, RnpS1, RnrL, RnrS, ro, robo1, robo2, Roc1a, Roc2, rod,
Roe1, roh, Rok, rols, Rop, roq, rost, Rox8, RPA1, Rpe, RpL10, RpL10Ab, RpL11, RpL12, RpL13, RpL13A, RpL14, RpL15, RpL17, RpL18, RpL18A, RpL19, RpL21, RpL22, RpL23,
RpL23A, RpL24, RpL26, RpL27, RpL28, RpL29, RpL3, RpL30, RpL31, RpL32, RpL34a, RpL34b, RpL35A, RpL36, RpL37-1, RpL37A, RpL38, RpL39, RpL4, RpL41, RpL5, RpL6, RpL7, RpL7-like, RpL7A,
RpL8, RpL9, RpLP0, RpLP0-like, RpLP1, RpLP2, Rpn1, Rpn10, Rpn13, Rpn2, Rpn3, Rpn5, Rpn6, Rpn7, Rpn8, Rpn9, Rpp20, Rpp30, RpS10b, RpS14b, RpS15, RpS15Aa, RpS16, RpS17, RpS18,
RpS19a, RpS2, RpS20, RpS21, RpS23, RpS24, RpS26, RpS27, RpS27A, RpS28a, RpS28b, RpS29, RpS3, RpS30, RpS3A, RpS4, RpS5a, RpS6, RpS7, RpS8, RpS9, Rpt1, Rpt2, Rpt3, Rpt5,
Rpt6, Rrp4, Rrp40, Rrp42, Rrp47, Rrp5, Rrp6, Rs1, Rsbp15, rst, rswl, Rtca, RtcB, Rtel1, Rtf1, Rtnl1, rtv, Rubicon, rudhira, rumi, rump, run, rush, rut, Rx,
RYBP, RyR, S, S6KL, SA2, sad, sala, salm, salr, Sam-S, SamDC, Samuel, Sans, Sap-r, Sap130, Sap30, Sap47, Sar1, Sara, Sardh, Sarm, sas, sax, sba, Sbat,
sbb, Sbds, Sbf, sc, Sc2, SC35, sca, scaf6, SCaMC, SCAP, scaRNA:MeU5-G38, SCCRO3, SCCRO4, sced, scf, Scgalpha, Scgbeta, Schip1, Scm, scny, ScpX, Scr, scra, scramb1, scrib,
scrt, Scsalpha1, Scsalpha2, ScsbetaG, scu, scyl, sd, Sdc, SdhAL, SdhB, SdhBL, SdhC, SdhD, sdk, sdt, sea, Sec10, Sec16, Sec20, Sec23, Sec24AB, Sec24CD, Sec3, Sec5, Sec61alpha,
Sec61beta, Sec61gamma, Sec63, Sec71, Sec8, Secp43, SecS, sei, sel, SelG, SelR, Sema1a, Sema1b, Sema2a, Sema2b, Sema5c, senju, sens-2, Septin1, Septin4, seq, Ser, SERCA, Serinc, sesB,
Sesn, Set, Set1, Set2, Setd3, Setx, sev, SF2, Sf3a1, Sf3a2, Sf3b1, Sf3b3, Sfmbt, Sfp26Ad, Sfxn1-3, Sfxn2, Sgf29, sgg, sgl, sgll, Sgsh, Sgt, Sgt1, Sh3beta, SH3PX1,
shakB, Shaw, Shc, shep, shg, shi, shn, shot, shrb, Shrm, shtd, shv, sicily, sick, side, side-V, sif, sigmar, Sik3, sim, sima, simj, Sin3A, sina, Sirt1,
Sirt2, Sirt4, Sirup, sisA, Six4, siz, SK, Sk1, skd, skl, Skp2, SkpA, sktl, sky, sl, slam, Slbp, Slc45-1, SLC5A11, sle, slgA, Slh, sli, Slik, slim,
SLIRP2, sll, Slmap, slmb, slmo, slo, sloth1, sloth2, slou, slp1, slp2, Slu7, slv, sm, smal, smash, SMC1, SMC2, SmD2, SmD3, SmE, SmF, smg, Smg5, Smg6,
smid, smo, smp-30, SMSr, Smyd5, sna, snama, Snapin, SNCF, sncRNA:204, sncRNA:649, sncRNA:CR43603, SNF4Agamma, sni, sno, Snoo, snoRNA:185, snoRNA:229, snoRNA:CG43051-a, snoRNA:Dek-a, snoRNA:gcl-a, snoRNA:Irbp-a, snoRNA:M, snoRNA:Me18S-A1576, snoRNA:Me18S-A425,
snoRNA:Me18S-A469, snoRNA:Me18S-C1096, snoRNA:Me18S-C1366, snoRNA:Me18S-C1968, snoRNA:Me18S-C419, snoRNA:Me18S-G1620, snoRNA:Me18S-G1952, snoRNA:Me28S-A1322, snoRNA:Me28S-A1666a, snoRNA:Me28S-A2113, snoRNA:Me28S-A3407a, snoRNA:Me28S-A774a, snoRNA:Me28S-A774b, snoRNA:Me28S-A982a, snoRNA:Me28S-C2645a, snoRNA:Me28S-C2645b, snoRNA:Me28S-C2645c, snoRNA:Me28S-C3227a, snoRNA:Me28S-C3227b, snoRNA:Me28S-G2173, snoRNA:Me28S-G3081a, snoRNA:Me28S-G3253, snoRNA:Me28S-G3255a, snoRNA:Me28S-G980, snoRNA:Me28S-U1848,
snoRNA:Me28S-U2134a, snoRNA:Me28S-U2134b, snoRNA:Me28S-U3344a, snoRNA:Or-aca2, snoRNA:Or-aca5, snoRNA:Or-CD11a, snoRNA:Or-CD11b, snoRNA:Or-CD11c, snoRNA:Or-CD8, snoRNA:Psi18S-1086, snoRNA:Psi18S-1275, snoRNA:Psi18S-1295, snoRNA:Psi18S-1347a, snoRNA:Psi18S-1347b, snoRNA:Psi18S-1377a, snoRNA:Psi18S-301, snoRNA:Psi18S-525a, snoRNA:Psi18S-920, snoRNA:Psi28S-1175a, snoRNA:Psi28S-1232, snoRNA:Psi28S-2444, snoRNA:Psi28S-2626, snoRNA:Psi28S-2949, snoRNA:Psi28S-3308, snoRNA:Psi28S-3327a,
snoRNA:Psi28S-3342, snoRNA:U14:30Ea, snoRNA:U14:30Eb, snoRNA:U49:66Da, snoRNA:U49:66Db, Snp, snRNA:LU, snRNA:U1:21D, snRNA:U1:95Ca, snRNA:U2:34ABc, snRNA:U4:38AB, snRNA:U4:39B, snRNA:U5:34A, snRNA:U5:63BC, snRNA:U6:96Ac, snRNP-U1-70K, snRNP-U1-C, SNRPG, sns, Snx16, Snx21, Snx27, Snx3, snz, so,
sob, Sobp, Socs16D, Socs36E, Sod1, Sod3, Sodh2, sofe, sog, solo, sordd1, Sos, soti, Sou, sowah, Sox102F, Sox14, Sox15, Sox21a, Sox21b, SoxN, Sp1, SP1173, SP2353, sp3,
Sp7, spag, Spag1, spartin, Spase22-23, Spc25, spd-2, spdi, SpdS, Spec2, spen, Spf30, Spf45, spg, spi, spin, spirit, Spn, spn-B, spn-F, Spn100A, Spn27A, Spn28Db, Spn42Da, Spn42De,
Spn43Aa, Spn55B, Spn88Eb, spo, SPoCk, spoon, SppL, Spred, spri, sprt, Sps1, Spt, Spt-I, Spt20, spt4, Spt7, spz, spz3, sqd, sqh, Sqor, squ, sqz, sr, sra,
Sras, Src64B, SREBP, Srg3, srl, srp, Srp14, Srp54k, SrpRalpha, Srrm1, Srrm234, Sry-alpha, Sry-delta, ss, Ssadh, Sse, ssh, Ssk, Ssl1, ssp3, SsRbeta, St3, sta, Stam, stan,
stas, Stat92E, stau, stc, stck, step, stet, stg, sti, stil, Sting, Stip1, stl, Stlk, stmA, strat, Strica, Strump, Stt3A, Stt3B, stumps, stv, stwl, stx, sty,
Su(dx), su(f), Su(H), Su(P), Su(Tpl), Su(var)2-10, Su(var)2-HP2, su(w[a]), Su(z)12, Su(z)2, sub, sug, Sulf1, Sumo, superdeath, Sur-8, sv, Svil, Svip, svp, svr, swa, Swip-1, sws, Swt1,
sxc, Sxl, Syn, Syn2, Syngr, Synj, Syp, Sys1, Syx13, Syx16, Syx17, Syx18, Syx1A, Syx5, Syx6, Syx7, t, T48, tacc, Taf1, Taf10, Taf10b, Taf12, TAF1B, TAF1C-like,
Taf2, Taf4, Taf6, tai, Tailor, tal-1A, tal-2A, tal-3A, tal-AA, Taldo, tamo, Tango11, Tango14, Tango5, Tango6, Tango9, tant, tapas, Tapdelta, tara, Targ3, Tbc1d15-17, TBC1D5, Tbc1d8-9, Tbca,
Tbcc, Tbcd, Tbh, Tbp, TBPH, Tcs3, Tcs4, Tcs5, Tctp, Tdrd3, tefu, tei, tej, Ten-a, Ten-m, Tep2, Tep4, term, Tes, Tet, tey, TfAP-2, Tfb4, TfIIA-L, TfIIA-S,
TfIIEalpha, TfIIFalpha, TfIIS, Tg, Tgi, tgo, THADA, thoc5, Thor, thr, Tie, Tig, tim, Tim10, Tim17b, Tim23, Tim8, timeout, Timp, tin, tinc, tio, Tip60, Tis11, Tk,
tko, tkv, Tl, Tlk, tll, Tm1, Tmem131, Tmem18, TMEM216, Tmep, Tmhs, tmod, Tmtc2, Tmtc3, Tmx3, tna, Tnpo-SR, Tob, toc, toe, tok, Toll-6, Toll-7, Tollo, Tom,
Tom20, Tom40, Tom7, Top1, Top2, Top3beta, tos, tou, toy, TP53INP, Tpc1, Tpi, Tpr2, Tpst, Tpt, Traf4, tral, TRAM, trbd, trbl, trc, Trc8, Treh, Tret1-1, Trf,
Trf2, Trf4-1, trh, trio, Trl, Trm7-32, Trmt112, Trmt6, Trmt61, trn, tRNA:Ala-AGC-2-11, tRNA:Ala-AGC-2-8, tRNA:Ala-TGC-1-1, tRNA:Arg-TCG-2-2, tRNA:Asn-GTT-1-1, tRNA:Asn-GTT-1-3, tRNA:Gln-CTG-2-2, tRNA:Gln-CTG-2-3, tRNA:Gln-CTG-2-5, tRNA:Gln-TTG-1-2, tRNA:Gln-TTG-1-3, tRNA:Gly-GCC-1-1, tRNA:Gly-GCC-1-4, tRNA:Gly-TCC-1-1, tRNA:Ile-AAT-1-3,
tRNA:Ile-AAT-1-4, tRNA:Ile-AAT-1-5, tRNA:Ile-AAT-1-6, tRNA:Ile-AAT-1-7, tRNA:Ile-AAT-2-1Psi, tRNA:Ile-TAT-1-1, tRNA:Ile-TAT-1-2, tRNA:iMet-CAT-1-1, tRNA:iMet-CAT-1-2, tRNA:iMet-CAT-1-3, tRNA:Leu-CAA-2-1, tRNA:Leu-CAG-1-5, tRNA:Leu-CAG-1-6, tRNA:Met-CAT-1-1, tRNA:Phe-GAA-1-4, tRNA:Phe-GAA-1-5, tRNA:Phe-GAA-1-7, tRNA:Pro-CGG-2-3, tRNA:Ser-AGA-2-3, tRNA:Ser-AGA-2-4, tRNA:Ser-GCT-1-1, tRNA:Ser-GCT-2-4, tRNA:Ser-GCT-2-5, tRNA:Ser-TGA-1-1, tRNA:Ser-TGA-2-1,
tRNA:Thr-AGT-1-4, tRNA:Thr-TGT-2-2, tRNA:Trp-CCA-2-2, tRNA:Tyr-GTA-1-3, tRNA:Tyr-GTA-1-4, tRNA:Tyr-GTA-1-5, tRNA:Tyr-GTA-1-6, tRNA:Tyr-GTA-1-7, tRNA:Tyr-GTA-1-8, tRNA:Val-CAC-1-1, tRNA:Val-TAC-1-1, trol, Trp1, Trpm, TrpRS, TrpRS-m, trsn, trx, Trx2, Trxr1, TrxT, Tsc1, Tsen34, Tsf1, Tsf2,
tsg, tsh, Tsp26A, Tsp42Ea, Tsp42Ed, Tsp42Ee, Tsp42El, Tsp86D, Tsp96F, tsr, Tsr1, tsu, Ttc19, Ttc7, Ttd14, ttk, TTLL4A, TTLL5, ttv, tty, tub, tum, tun, tup, tutl,
tweek, twf, twi, twin, twr, twz, tx, Txl, tyf, tyn, TyrRS-m, tzn, U2A, U2af38, U2af50, U3-55K, Uba2, Uba3, Uba5, Ubc2, Ubc6, UbcE2H, Ube3a, Ube4B, Ubi-p5E,
Ubi-p63E, ubl, Ubqn, Ubr1, Uch-L5, Uck, udt, Uev1A, Ufc1, Ufd1, Ufm1, Ugalt, UGP, Ugt302C1, Ugt316A1, Ugt35C1, Ugt37D1, Ugt49B1, Uhg1, Uhg2, Uhg3, Uhg4, Uhg5, uif, Ulp1,
unc, unc-104, Unc-115a, unc-119, unc-4, unc-5, Unc-76, Unc50, unc79, unk, unpg, upd1, upd2, upd3, Upf2, UQCR-11, UQCR-14, UQCR-C1, UQCR-C2, UQCR-Q, uri, Uros1, Use1, ush, Usp1,
Usp10, Usp12-46, Usp14, Usp15-31, Usp16-45, Usp2, Usp30, Usp32, Usp39, Usp47, Usp5, Usp7, Utx, uzip, ValRS, Vamp7, vap, vari, vas, Vav, velo, Veneno, VepD, vex, vg,
Vha100-1, Vha100-2, Vha100-5, Vha13, Vha16-1, Vha26, Vha36-1, Vha55, Vha68-2, VhaAC39-1, VhaM9.7-a, VhaM9.7-b, VhaM9.7-c, VhaSFD, Vhl, viaf, vib, vig, vig2, vih, vimar, vir-1, vkg, vlc, Vml,
vn, Vps11, Vps13, Vps13D, Vps16A, Vps28, Vps29, Vps33B, Vps35, Vps36, Vps51, vri, Vrp1, vsg, Vsp37A, Vsx1, Vsx2, vtd, vvl, wac, wake, wap, wapl, WASp, waw,
wb, Wbp2, wcy, wdb, wde, Wdfy2, Wdr62, Wdr92, wech, Wee1, wfs1, wg, wgn, whd, wit, wnd, Wnk, Wnt5, wntD, woc, wol, wor, wrd, WRNexo, Wsck,
wuho, wun, wun2, wupA, Xbp1, xit, Xrp1, yellow-e3, yem, yin, yip2, yki, Ykt6, YME1L, Ypel, yps, yrt, Ythdc1, ytr, yuri, Z600, Zaf1, ZAP3, Zasp52, Zdhhc8,
zen2, zf30C, zfh1, zfh2, Zfrp8, Zif, Zip102B, Zip48C, Zip71B, Zip88E, Zip99C, Ziz, zld, ZnT41F, ZnT49B, ZnT63C, ZnT77C, zormin, zpg, Zw, Zwilch, Zyx
